GO term: L-methionine transmembrane transporter activity
Species: Escherichia coli K-12
Database: Gene Ontology annotations
Description: Enables the transfer of L-methionine from one side of a membrane to the other. L-methionine is 2-amino-4-(methylthio)butanoic acid.
Identifier: GO:0015191
Parent terms: is a L-amino acid transmembrane transporter activity; is a methionine transmembrane transporter activity
Child terms with annotated genes: L-methionine secondary active transmembrane transporter activity (1)
Aspect: molecular function
Evidence codes: IBA biological aspect of ancestor; IDA direct assay

Genes annotated directly (2):
- metN (L-methionine/D-methionine ABC transporter ATP binding subunit): enables, IDA PMID:12819857; IBA
- metI (L-methionine/D-methionine ABC transporter membrane subunit): enables, IDA PMID:12819857

Further genes annotated to more specific terms (1):
yjeH
